Organism: Bos taurus
Source: Gene Ontology annotations
Aspect: molecular function
Evidence codes: IEA electronic annotation

Genes annotated directly (1):
- SIVA1 (SIVA1 apoptosis inducing factor): enables, IEA

GO term: CD27 receptor binding
Binding to a CD27, a receptor found on the surface of T cells and some B cells and NK cells.
Identifier: GO:0005175
Parent terms: is a tumor necrosis factor receptor superfamily binding
